Organism: Homo sapiens
Source: ChEA3, GTEx co-expression library
Content: the 300 genes whose expression follows the factor's most closely across GTEx samples

Co-expressed genes (300):
LINC01124, EGFR, IL17RE, EPHB3, STK24, CTSK, RNF227, DMKN, NOP53, EEF2K, PSAPL1, ALOXE3, LORICRIN, CTNNBIP1, XG, TUFT1, ALOX12B, KPLCE, LCE2B, SERPINA12, SBSN, RPLP1, LCE5A, ACVR2A, KPRP,
AHNAK2, KRT10, HS3ST6, KRT80, IRX6, LY6G6C, TMEM45A, MMP2, IFFO2, LCE1A, KRTDAP, PKP1, LINC01527, SERPINB7, UNC93A, NIPAL4, GJB3, TMPRSS13, SDR9C7, CYP4F22, PERP, ACER1, VAT1, KRT1, RNF39,
NECTIN4, POF1B, GJB4, LIPM, ANKRD35, KLF4, TINCR, ABCA12, WFDC5, TGM5, ASPRV1, TPRA1, LCE1C, LGALSL, DLX5, CASZ1, GSDMA, MMP27, ADGRF4, EFNA3, IL20RA, RDH12, LCE2C, IL37, LCE1B,
ADAM15, DNMBP, CDSN, LYPD6B, DEGS2, LONRF1, CLDN1, ATP6V1C2, CAMSAP3, PPP1R13L, CASP14, POU2F3, IRX2, KLK5, TRIM29, LRIG3, SLC39A2, TMEM86A, FLG2, JUP, NR1D1, TFAP2A, ADGRF2P, IGFL3, FGF22,
LCE6A, PNLIPRP3, IL36RN, FLG, DSP, SPTSSB, TRIM35, THEM5, SNX21, BPIFC, TRAF3IP2, DSC1, CALML5, DLX3, DEGS1, KLK11, COL17A1, DSG1, SACK1G, CLEC2A, PARD6G, EXPH5, SPPL3, ACVR1B, KLC3,
RORA, NKPD1, RDH13, IRF6, LDB1, C6orf15, IL38, GPNMB, SH3PXD2B, HOPX, KLF8, BNIPL, CARD14, LGALS7, SMARCD2, LCE2A, RPL11, CXCL14, STARD5, SDR42E1, ZNF750, KRT23, AADACL2, RASSF10, LINC02247,
LAMA3, RPS14, LINC00681, KLF3, GAN, SLC10A6, LYPD5, KLRF2, XKRX, RAPGEFL1, IL20RB, IL36B, EPHX3, RARG, MIDEAS, CYP27C1, LRRC1, RPL18A, DAPL1, C3orf52, SYT8, HELT, PIK3C2G, GATA3, KLK7,
TNS4, LCE1F, EFNA4, SDC1, SH3GL1, DENND4C, HOXC13-AS, PKP3, TPRG1, BLMH, LAMB4, CNOT12, MMP14, HOXC12, ARHGEF5, EPN3, KDM7A, CD276, STARD3NL, CHMP4C, KCNK7, MYCL, ETV3, RNH1, FOXN1,
DSC3, RPL18, SERPINB5, CCDC120, IRX2-DT, LCE4A, ABHD12B, FAM110A, TLCD3A, RPL10A, LCE2D, CDHR1, SAPCD1, KRT77, BTF3, LRP4-AS1, OSR2, DDB2, MRGPRX2, SPTLC3, CERS3, APCDD1, MLIP-IT1, MST1R, HR,
RPS6KB2, COL7A1, TFAP2C, SP6, KRT2, PGRMC2, LCE1E, ASAP3, RPL29, RPS5, IGFL2, PLA2G4F, SLURP1, FOXQ1, ZNF57, TP63, APH1A, PLA2G4E, PTGES, LCE1D, IDE, EIF3F, PGLYRP4, LIPK, METRNL,
RNASE4, PHLDB3, CAPNS2, RPL8, TREX2, MAF, PGLYRP3, LINC02560, PTPRF, GJB5, ARHGEF19, TPSAB1, NIPAL2, SHPK, RCHY1, PLA2G2F, CWH43, GLI3, KDSR, C19orf33, KRT14, CBLC, TBC1D10A, LINC00640, UGT3A2,
RPL30, SERPINB8, SLC46A2, MICALL1, RPL36, EDDM13, BICD2, VANGL2, CTDSPL, GRHL2, SACK1C, TRPM1, OVOL2, RPL27, PMEL, NCCRP1, IRX4, BAIAP2, HOXA9, AGTR1, PIGL, APPL2, EVPL, REEP4, RPS15

Transcription factor: SP5 (Sp5 transcription factor)
